Gene list: SPHINGOLIPIDOSIS
Species: Homo sapiens
Database: Enrichr library Jensen DISEASES Curated 2025
Set type: genes associated with a disease
Resource: http://diseases.jensenlab.org/

Genes (13):
ARSA ARSB GALC GLA GLB1 GM2A HEXA HEXB NPC1 NPC2 PSAP SMPD1 SUMF1
